Organism: Homo sapiens
Source: miEAA, GO Annotations indirect mature

microRNAs (679):
hsa-let-7a-3p, hsa-let-7a-5p, hsa-let-7b-3p, hsa-let-7b-5p, hsa-let-7c-3p, hsa-let-7e-5p, hsa-let-7f-1-3p, hsa-let-7f-2-3p, hsa-let-7f-5p, hsa-let-7g-5p, hsa-miR-1-3p, hsa-miR-101-3p, hsa-miR-103a-3p, hsa-miR-106a-3p, hsa-miR-106a-5p, hsa-miR-106b-3p, hsa-miR-106b-5p, hsa-miR-10b-5p, hsa-miR-1183, hsa-miR-1185-1-3p, hsa-miR-1185-2-3p, hsa-miR-1193, hsa-miR-1200, hsa-miR-1202, hsa-miR-1207-5p,
hsa-miR-122-3p, hsa-miR-122-5p, hsa-miR-1224-3p, hsa-miR-1225-3p, hsa-miR-1227-3p, hsa-miR-1228-3p, hsa-miR-1229-3p, hsa-miR-122b-3p, hsa-miR-1231, hsa-miR-1233-3p, hsa-miR-1238-3p, hsa-miR-124-3p, hsa-miR-1249-5p, hsa-miR-1252-3p, hsa-miR-1253, hsa-miR-1255b-2-3p, hsa-miR-1256, hsa-miR-125a-3p, hsa-miR-125a-5p, hsa-miR-125b-5p, hsa-miR-1260a, hsa-miR-1260b, hsa-miR-1266-3p, hsa-miR-1267, hsa-miR-1269a,
hsa-miR-127-3p, hsa-miR-1273h-5p, hsa-miR-1275, hsa-miR-1277-5p, hsa-miR-128-1-5p, hsa-miR-128-3p, hsa-miR-1285-3p, hsa-miR-129-1-3p, hsa-miR-129-2-3p, hsa-miR-129-5p, hsa-miR-1295b-5p, hsa-miR-1301-3p, hsa-miR-1304-3p, hsa-miR-1307-3p, hsa-miR-130a-3p, hsa-miR-130b-3p, hsa-miR-132-3p, hsa-miR-1321, hsa-miR-1324, hsa-miR-135a-5p, hsa-miR-135b-5p, hsa-miR-136-3p, hsa-miR-138-5p, hsa-miR-139-5p, hsa-miR-140-5p,
hsa-miR-141-3p, hsa-miR-144-3p, hsa-miR-145-5p, hsa-miR-1468-3p, hsa-miR-146a-5p, hsa-miR-148a-3p, hsa-miR-148a-5p, hsa-miR-148b-3p, hsa-miR-149-3p, hsa-miR-150-5p, hsa-miR-152-3p, hsa-miR-154-3p, hsa-miR-154-5p, hsa-miR-155-3p, hsa-miR-155-5p, hsa-miR-15a-5p, hsa-miR-15b-5p, hsa-miR-16-5p, hsa-miR-17-3p, hsa-miR-17-5p, hsa-miR-181a-5p, hsa-miR-181b-5p, hsa-miR-181c-5p, hsa-miR-1825, hsa-miR-183-3p,
hsa-miR-183-5p, hsa-miR-184, hsa-miR-185-5p, hsa-miR-186-5p, hsa-miR-188-3p, hsa-miR-188-5p, hsa-miR-18a-5p, hsa-miR-18b-5p, hsa-miR-190a-3p, hsa-miR-1912-3p, hsa-miR-1915-3p, hsa-miR-192-3p, hsa-miR-192-5p, hsa-miR-194-5p, hsa-miR-195-5p, hsa-miR-196a-3p, hsa-miR-196a-5p, hsa-miR-196b-5p, hsa-miR-1976, hsa-miR-199a-5p, hsa-miR-199b-5p, hsa-miR-19a-3p, hsa-miR-19b-1-5p, hsa-miR-19b-3p, hsa-miR-200a-3p,
hsa-miR-200a-5p, hsa-miR-200b-3p, hsa-miR-200b-5p, hsa-miR-200c-3p, hsa-miR-202-3p, hsa-miR-203a-3p, hsa-miR-203b-3p, hsa-miR-205-5p, hsa-miR-2054, hsa-miR-206, hsa-miR-208a-3p, hsa-miR-208a-5p, hsa-miR-208b-5p, hsa-miR-20a-5p, hsa-miR-20b-5p, hsa-miR-21-3p, hsa-miR-21-5p, hsa-miR-2115-3p, hsa-miR-2116-3p, hsa-miR-212-3p, hsa-miR-215-5p, hsa-miR-218-5p, hsa-miR-22-3p, hsa-miR-222-3p, hsa-miR-223-3p,
hsa-miR-223-5p, hsa-miR-2276-5p, hsa-miR-2355-5p, hsa-miR-23a-5p, hsa-miR-23b-5p, hsa-miR-24-3p, hsa-miR-2467-3p, hsa-miR-25-3p, hsa-miR-26a-5p, hsa-miR-26b-5p, hsa-miR-27a-3p, hsa-miR-27a-5p, hsa-miR-27b-3p, hsa-miR-2909, hsa-miR-29b-3p, hsa-miR-29c-3p, hsa-miR-29c-5p, hsa-miR-300, hsa-miR-302a-3p, hsa-miR-302b-3p, hsa-miR-302b-5p, hsa-miR-302c-3p, hsa-miR-302d-3p, hsa-miR-302d-5p, hsa-miR-302e,
hsa-miR-3064-3p, hsa-miR-3074-5p, hsa-miR-30a-3p, hsa-miR-30a-5p, hsa-miR-30b-3p, hsa-miR-30b-5p, hsa-miR-30c-1-3p, hsa-miR-30c-2-3p, hsa-miR-30c-5p, hsa-miR-30d-3p, hsa-miR-30d-5p, hsa-miR-30e-3p, hsa-miR-30e-5p, hsa-miR-3120-5p, hsa-miR-3121-3p, hsa-miR-3122, hsa-miR-3123, hsa-miR-3124-3p, hsa-miR-3126-5p, hsa-miR-3148, hsa-miR-3150b-3p, hsa-miR-3151-5p, hsa-miR-3153, hsa-miR-3154, hsa-miR-3156-3p,
hsa-miR-3157-3p, hsa-miR-3173-3p, hsa-miR-3175, hsa-miR-3180-5p, hsa-miR-3183, hsa-miR-3185, hsa-miR-3187-5p, hsa-miR-3189-5p, hsa-miR-3194-5p, hsa-miR-3199, hsa-miR-32-5p, hsa-miR-320a-3p, hsa-miR-320b, hsa-miR-320c, hsa-miR-320d, hsa-miR-323a-3p, hsa-miR-324-3p, hsa-miR-324-5p, hsa-miR-329-3p, hsa-miR-331-5p, hsa-miR-335-5p, hsa-miR-338-3p, hsa-miR-33a-3p, hsa-miR-33a-5p, hsa-miR-33b-5p,
hsa-miR-340-3p, hsa-miR-342-3p, hsa-miR-342-5p, hsa-miR-34a-5p, hsa-miR-34c-5p, hsa-miR-3529-3p, hsa-miR-3609, hsa-miR-361-3p, hsa-miR-361-5p, hsa-miR-3613-3p, hsa-miR-3614-5p, hsa-miR-3615, hsa-miR-3619-3p, hsa-miR-362-3p, hsa-miR-3620-3p, hsa-miR-363-3p, hsa-miR-3646, hsa-miR-365a-5p, hsa-miR-365b-5p, hsa-miR-3665, hsa-miR-3667-3p, hsa-miR-367-3p, hsa-miR-3678-3p, hsa-miR-3681-5p, hsa-miR-3685,
hsa-miR-3689a-3p, hsa-miR-3689b-3p, hsa-miR-3689c, hsa-miR-3689d, hsa-miR-3691-5p, hsa-miR-370-5p, hsa-miR-3714, hsa-miR-371a-5p, hsa-miR-372-3p, hsa-miR-372-5p, hsa-miR-373-3p, hsa-miR-374a-3p, hsa-miR-374a-5p, hsa-miR-374b-3p, hsa-miR-374b-5p, hsa-miR-375-3p, hsa-miR-376c-3p, hsa-miR-377-3p, hsa-miR-378a-3p, hsa-miR-378a-5p, hsa-miR-378g, hsa-miR-381-3p, hsa-miR-383-3p, hsa-miR-383-5p, hsa-miR-3909,
hsa-miR-3911, hsa-miR-3913-5p, hsa-miR-3922-5p, hsa-miR-3924, hsa-miR-3926, hsa-miR-3927-3p, hsa-miR-3934-5p, hsa-miR-3941, hsa-miR-3972, hsa-miR-421, hsa-miR-424-5p, hsa-miR-425-3p, hsa-miR-425-5p, hsa-miR-4258, hsa-miR-4260, hsa-miR-4261, hsa-miR-4263, hsa-miR-4266, hsa-miR-4271, hsa-miR-4273, hsa-miR-4279, hsa-miR-4284, hsa-miR-4288, hsa-miR-429, hsa-miR-4293,
hsa-miR-4306, hsa-miR-4307, hsa-miR-432-3p, hsa-miR-4323, hsa-miR-4324, hsa-miR-4325, hsa-miR-4328, hsa-miR-4427, hsa-miR-4429, hsa-miR-4433a-3p, hsa-miR-4433b-3p, hsa-miR-4434, hsa-miR-4436b-5p, hsa-miR-4438, hsa-miR-4447, hsa-miR-4450, hsa-miR-4452, hsa-miR-4455, hsa-miR-4463, hsa-miR-4469, hsa-miR-4472, hsa-miR-4477a, hsa-miR-4486, hsa-miR-4487, hsa-miR-449a,
hsa-miR-449b-5p, hsa-miR-4502, hsa-miR-450a-1-3p, hsa-miR-4510, hsa-miR-4516, hsa-miR-4520-2-3p, hsa-miR-4520-3p, hsa-miR-4524a-5p, hsa-miR-4524b-5p, hsa-miR-4525, hsa-miR-4529-3p, hsa-miR-4530, hsa-miR-4531, hsa-miR-4539, hsa-miR-4632-3p, hsa-miR-4635, hsa-miR-4638-5p, hsa-miR-4639-5p, hsa-miR-4644, hsa-miR-4651, hsa-miR-4659a-3p, hsa-miR-4659b-3p, hsa-miR-4664-5p, hsa-miR-4665-5p, hsa-miR-4666a-3p,
hsa-miR-4668-5p, hsa-miR-4680-3p, hsa-miR-4684-3p, hsa-miR-4685-5p, hsa-miR-4689, hsa-miR-4690-3p, hsa-miR-4691-5p, hsa-miR-4693-3p, hsa-miR-4695-5p, hsa-miR-4698, hsa-miR-4699-5p, hsa-miR-4704-5p, hsa-miR-4707-3p, hsa-miR-4710, hsa-miR-4713-5p, hsa-miR-4716-3p, hsa-miR-4719, hsa-miR-4720-3p, hsa-miR-4722-3p, hsa-miR-4722-5p, hsa-miR-4723-3p, hsa-miR-4723-5p, hsa-miR-4724-5p, hsa-miR-4725-3p, hsa-miR-4726-3p,
hsa-miR-4728-5p, hsa-miR-4731-5p, hsa-miR-4736, hsa-miR-4739, hsa-miR-4747-5p, hsa-miR-4756-5p, hsa-miR-4757-5p, hsa-miR-4762-3p, hsa-miR-4763-3p, hsa-miR-4764-3p, hsa-miR-4764-5p, hsa-miR-4766-5p, hsa-miR-4768-3p, hsa-miR-4772-3p, hsa-miR-4772-5p, hsa-miR-4776-5p, hsa-miR-4779, hsa-miR-4780, hsa-miR-4783-5p, hsa-miR-4784, hsa-miR-4786-3p, hsa-miR-4789-5p, hsa-miR-4794, hsa-miR-4796-3p, hsa-miR-4799-5p,
hsa-miR-4800-3p, hsa-miR-4802-3p, hsa-miR-484, hsa-miR-485-3p, hsa-miR-486-3p, hsa-miR-486-5p, hsa-miR-487b-3p, hsa-miR-491-5p, hsa-miR-494-3p, hsa-miR-495-5p, hsa-miR-497-5p, hsa-miR-499a-5p, hsa-miR-5001-3p, hsa-miR-5003-5p, hsa-miR-5004-3p, hsa-miR-500a-5p, hsa-miR-5010-5p, hsa-miR-5011-5p, hsa-miR-503-3p, hsa-miR-503-5p, hsa-miR-505-3p, hsa-miR-5089-3p, hsa-miR-5093, hsa-miR-511-3p, hsa-miR-513a-5p,
hsa-miR-516a-3p, hsa-miR-5186, hsa-miR-5187-3p, hsa-miR-5189-3p, hsa-miR-5189-5p, hsa-miR-518a-5p, hsa-miR-5193, hsa-miR-5196-5p, hsa-miR-5197-3p, hsa-miR-519a-3p, hsa-miR-519b-3p, hsa-miR-519c-3p, hsa-miR-519d-3p, hsa-miR-520a-3p, hsa-miR-520b-3p, hsa-miR-520c-3p, hsa-miR-520d-3p, hsa-miR-520e-3p, hsa-miR-526b-3p, hsa-miR-526b-5p, hsa-miR-527, hsa-miR-532-3p, hsa-miR-539-3p, hsa-miR-544b, hsa-miR-545-3p,
hsa-miR-545-5p, hsa-miR-548ah-5p, hsa-miR-548aj-5p, hsa-miR-548an, hsa-miR-548ao-5p, hsa-miR-548au-3p, hsa-miR-548av-3p, hsa-miR-548aw, hsa-miR-548ax, hsa-miR-548f-5p, hsa-miR-548g-3p, hsa-miR-548g-5p, hsa-miR-548n, hsa-miR-548p, hsa-miR-548s, hsa-miR-548x-5p, hsa-miR-555, hsa-miR-5572, hsa-miR-5580-3p, hsa-miR-5584-5p, hsa-miR-5589-3p, hsa-miR-561-5p, hsa-miR-562, hsa-miR-564, hsa-miR-568,
hsa-miR-5680, hsa-miR-5684, hsa-miR-5685, hsa-miR-5692a, hsa-miR-5693, hsa-miR-5698, hsa-miR-5701, hsa-miR-5702, hsa-miR-5703, hsa-miR-572, hsa-miR-574-5p, hsa-miR-576-5p, hsa-miR-577, hsa-miR-578, hsa-miR-591, hsa-miR-603, hsa-miR-6072, hsa-miR-6076, hsa-miR-6077, hsa-miR-608, hsa-miR-6081, hsa-miR-6083, hsa-miR-612, hsa-miR-6127, hsa-miR-6129,
hsa-miR-6130, hsa-miR-6133, hsa-miR-6134, hsa-miR-615-3p, hsa-miR-624-3p, hsa-miR-625-5p, hsa-miR-632, hsa-miR-640, hsa-miR-642a-5p, hsa-miR-646, hsa-miR-6501-5p, hsa-miR-6502-3p, hsa-miR-6509-5p, hsa-miR-651-3p, hsa-miR-6511a-3p, hsa-miR-6511b-3p, hsa-miR-6511b-5p, hsa-miR-6512-3p, hsa-miR-6513-5p, hsa-miR-6516-3p, hsa-miR-652-3p, hsa-miR-659-5p, hsa-miR-664a-3p, hsa-miR-664a-5p, hsa-miR-670-3p,
hsa-miR-671-5p, hsa-miR-6715a-3p, hsa-miR-6715b-3p, hsa-miR-6720-5p, hsa-miR-6721-5p, hsa-miR-6727-3p, hsa-miR-6731-5p, hsa-miR-6733-5p, hsa-miR-6737-5p, hsa-miR-6739-3p, hsa-miR-6739-5p, hsa-miR-6740-5p, hsa-miR-6741-3p, hsa-miR-6742-5p, hsa-miR-6744-3p, hsa-miR-6746-5p, hsa-miR-6747-3p, hsa-miR-6747-5p, hsa-miR-6748-5p, hsa-miR-6749-3p, hsa-miR-6751-5p, hsa-miR-6752-5p, hsa-miR-6756-5p, hsa-miR-6757-3p, hsa-miR-6758-5p,
hsa-miR-6759-5p, hsa-miR-6760-5p, hsa-miR-6761-5p, hsa-miR-6764-5p, hsa-miR-6766-5p, hsa-miR-6769b-3p, hsa-miR-6770-5p, hsa-miR-6771-5p, hsa-miR-6778-3p, hsa-miR-6779-5p, hsa-miR-6780a-5p, hsa-miR-6780b-5p, hsa-miR-6784-3p, hsa-miR-6785-5p, hsa-miR-6788-5p, hsa-miR-6789-3p, hsa-miR-6790-3p, hsa-miR-6791-3p, hsa-miR-6792-3p, hsa-miR-6793-5p, hsa-miR-6794-5p, hsa-miR-6796-5p, hsa-miR-6797-3p, hsa-miR-6797-5p, hsa-miR-6799-5p,
hsa-miR-6803-5p, hsa-miR-6804-5p, hsa-miR-6807-5p, hsa-miR-6808-5p, hsa-miR-6811-5p, hsa-miR-6812-5p, hsa-miR-6814-3p, hsa-miR-6815-5p, hsa-miR-6817-3p, hsa-miR-6819-5p, hsa-miR-6821-3p, hsa-miR-6827-3p, hsa-miR-6829-3p, hsa-miR-6831-5p, hsa-miR-6834-5p, hsa-miR-6836-3p, hsa-miR-6837-5p, hsa-miR-6838-5p, hsa-miR-6840-3p, hsa-miR-6843-3p, hsa-miR-6847-5p, hsa-miR-6848-3p, hsa-miR-6849-3p, hsa-miR-6849-5p, hsa-miR-6851-5p,
hsa-miR-6852-3p, hsa-miR-6856-5p, hsa-miR-6858-5p, hsa-miR-6860, hsa-miR-6862-3p, hsa-miR-6865-3p, hsa-miR-6865-5p, hsa-miR-6867-5p, hsa-miR-6870-5p, hsa-miR-6871-5p, hsa-miR-6872-3p, hsa-miR-6872-5p, hsa-miR-6873-3p, hsa-miR-6873-5p, hsa-miR-6875-3p, hsa-miR-6875-5p, hsa-miR-6878-5p, hsa-miR-6879-5p, hsa-miR-6883-5p, hsa-miR-6886-3p, hsa-miR-6886-5p, hsa-miR-6890-3p, hsa-miR-6891-3p, hsa-miR-6891-5p, hsa-miR-6892-3p,
hsa-miR-6893-5p, hsa-miR-6895-3p, hsa-miR-7-5p, hsa-miR-7106-5p, hsa-miR-7109-5p, hsa-miR-7110-3p, hsa-miR-7111-5p, hsa-miR-7113-5p, hsa-miR-7150, hsa-miR-7151-3p, hsa-miR-7152-5p, hsa-miR-7155-5p, hsa-miR-7156-5p, hsa-miR-7159-5p, hsa-miR-744-3p, hsa-miR-7515, hsa-miR-759, hsa-miR-764, hsa-miR-765, hsa-miR-766-5p, hsa-miR-7703, hsa-miR-7847-3p, hsa-miR-7850-5p, hsa-miR-7854-3p, hsa-miR-7977,
hsa-miR-8052, hsa-miR-8063, hsa-miR-8085, hsa-miR-8485, hsa-miR-873-5p, hsa-miR-874-3p, hsa-miR-877-3p, hsa-miR-887-5p, hsa-miR-889-5p, hsa-miR-891a-3p, hsa-miR-891a-5p, hsa-miR-891b, hsa-miR-892b, hsa-miR-9-5p, hsa-miR-92a-3p, hsa-miR-92b-3p, hsa-miR-93-5p, hsa-miR-933, hsa-miR-935, hsa-miR-937-5p, hsa-miR-938, hsa-miR-940, hsa-miR-942-3p, hsa-miR-943, hsa-miR-944,
hsa-miR-9500, hsa-miR-96-5p, hsa-miR-98-3p, hsa-miR-98-5p

microRNA set: cell fate commitment (GO:0045165)
